Gene list: phosphatidate phosphatase activity
Species: Homo sapiens
Database: Harmonizome dataset GO Molecular Function Annotations 2015
Description: Catalysis of the reaction: a 1,2-diacylglycerol 3-phosphate + H2O = a 1,2-diacyl-sn-glycerol + phosphate. (Gene Ontology, GO_0008195)
Link: http://amigo.geneontology.org/amigo/term/GO:0008195
Set type: molecular function

Genes (11):
- PLPP1 (phospholipid phosphatase 1)
- PLPP3 (phospholipid phosphatase 3)
- PLPP4 (phospholipid phosphatase 4)
- PLPPR4 (phospholipid phosphatase related 4)
- PLPPR3 (phospholipid phosphatase related 3)
- PLPP5 (phospholipid phosphatase 5)
- PLPP2 (phospholipid phosphatase 2)
- LPIN1 (lipin 1)
- LPIN3 (lipin 3)
- LPIN2 (lipin 2)
- PLPPR2 (phospholipid phosphatase related 2)
